Organism: Homo sapiens
Source: Enrichr library PFOCR Pathways 2023
Set type: genes read from a pathway figure of a published paper
Resource: https://pfocr.wikipathways.org/

Genes (9):
ACAA1, CPT2, HADHA, ACADM, CPT1B, ACAA1A, RXRA, ACOX3, CPT1A

Gene list: PMC7738964 F3
Study: PMC7738964
